Organism: Mus musculus
Source: miEAA, TransmiR Transcription factors precursor

microRNAs (9):
mmu-mir-101c, mmu-mir-1954, mmu-mir-6236, mmu-mir-691, mmu-mir-6921, mmu-mir-6944, mmu-mir-7023, mmu-mir-7039, mmu-mir-7089

microRNA set: Rad51
